Organism: Homo sapiens
Source: Harmonizome dataset GO Biological Process Annotations
Set type: biological process
Association: gene-biological process associations from curated gene annotations
Measurement: association by literature curation

Genes (22):
- CADM1 (cell adhesion molecule 1)
- CLDN1 (claudin 1)
- CLDN10 (claudin 10)
- CLDN11 (claudin 11)
- CLDN12 (claudin 12)
- CLDN14 (claudin 14)
- CLDN15 (claudin 15)
- CLDN16 (claudin 16)
- CLDN17 (claudin 17)
- CLDN18 (claudin 18)
- CLDN19 (claudin 19)
- CLDN2 (claudin 2)
- CLDN20 (claudin 20)
- CLDN22 (claudin 22)
- CLDN23 (claudin 23)
- CLDN3 (claudin 3)
- CLDN4 (claudin 4)
- CLDN5 (claudin 5)
- CLDN6 (claudin 6)
- CLDN7 (claudin 7)
- CLDN8 (claudin 8)
- CLDN9 (claudin 9)

Gene set: calcium-independent cell-cell adhesion via plasma membrane cell-adhesion molecules
The attachment of one cell to another cell via adhesion molecules that do not require the presence of calcium for the interaction. (Gene Ontology, GO_0016338)
Link: http://amigo.geneontology.org/amigo/term/GO:0016338
